# PD230172

Organism: Homo sapiens
Source: Probes & Drugs

Targets (12):
- ALDH1A1 (aldehyde dehydrogenase 1 family member A1): biochemical pActivity 4.7
- ALOX15 (arachidonate 15-lipoxygenase): biochemical pActivity 4.5
- AMPC: biochemical pActivity 6.2
- FFP: biochemical pActivity 4.35
- FTL (ferritin light chain): biochemical pActivity 4.5
- HPGD (15-hydroxyprostaglandin dehydrogenase): biochemical pActivity 4.8
- HSD17B10 (hydroxysteroid 17-beta dehydrogenase 10): biochemical pActivity 5.1
- KMT2A (lysine methyltransferase 2A): biochemical pActivity 4.6
- MEN1 (menin 1): biochemical pActivity 4.6
- PKM (pyruvate kinase M1/2): biochemical pActivity 5.3
- POLB (DNA polymerase beta): biochemical pActivity 4.05
- SMN1 (survival of motor neuron 1, telomeric): biochemical pActivity 5.0
